Organism: Homo sapiens
Source: Harmonizome dataset DISEASES Text-mining Gene-Disease Association Evidence Scores
Set type: disease
Association: gene-disease associations from automated text-mining of biomedical literature
Measurement: association by text-mining

Genes (123):
- EWSR1 (EWS RNA binding protein 1)
- FLI1 (Fli-1 proto-oncogene, ETS transcription factor)
- ENO2 (enolase 2)
- USP6 (ubiquitin specific peptidase 6)
- ERCC6 (ERCC excision repair 6, chromatin remodeling factor)
- CDC73 (cell division cycle 73)
- KDM7A (lysine demethylase 7A)
- GNAS (GNAS complex locus)
- BGLAP (bone gamma-carboxyglutamate protein)
- ZNF133 (zinc finger protein 133)
- ODAM (odontogenic, ameloblast associated)
- PPP1CC (protein phosphatase 1 catalytic subunit gamma)
- ZNRF3 (zinc and ring finger 3)
- KREMEN1 (kringle containing transmembrane protein 1)
- TUBA1C (tubulin alpha 1c)
- PPP1CA (protein phosphatase 1 catalytic subunit alpha)
- ALPG (alkaline phosphatase, germ cell)
- ALPP (alkaline phosphatase, placental)
- ALPL (alkaline phosphatase, biomineralization associated)
- PPP2CA (protein phosphatase 2 catalytic subunit alpha)
- CALD1 (caldesmon 1)
- TUBB2A (tubulin beta 2A class IIa)
- TRBC1 (T cell receptor beta constant 1)
- TUBB (tubulin beta class I)
- SPARC (secreted protein acidic and cysteine rich)
- ATP5F1B (ATP synthase F1 subunit beta)
- ADCY1 (adenylate cyclase 1)
- LEMD3 (LEM domain containing 3)
- S100A9 (S100 calcium binding protein A9)
- HMMR (hyaluronan mediated motility receptor)
- S100A1 (S100 calcium binding protein A1)
- YWHAZ (tyrosine 3-monooxygenase/tryptophan 5-monooxygenase activation protein zeta)
- TMTC1 (transmembrane O-mannosyltransferase targeting cadherins 1)
- ULK1 (unc-51 like autophagy activating kinase 1)
- CYS1 (cystin 1)
- PTH (parathyroid hormone)
- RUNX2 (RUNX family transcription factor 2)
- CDH11 (cadherin 11)
- S100A2 (S100 calcium binding protein A2)
- THEM4 (thioesterase superfamily member 4)
- HBA2 (hemoglobin subunit alpha 2)
- NHERF1 (NHERF family PDZ scaffold protein 1)
- GFER (growth factor, augmenter of liver regeneration)
- VIM (vimentin)
- SERPINA2 (serpin family A member 2 (gene/pseudogene))
- JAG2 (jagged canonical Notch ligand 2)
- APOF (apolipoprotein F)
- WWOX (WW domain containing oxidoreductase)
- S100A6 (S100 calcium binding protein A6)
- SP7 (Sp7 transcription factor)
- CD2 (CD2 molecule)
- APBA3 (amyloid beta precursor protein binding family A member 3)
- MAPK14 (mitogen-activated protein kinase 14)
- MAP1LC3B (microtubule associated protein 1 light chain 3 beta)
- SYP (synaptophysin)
- PTGS2 (prostaglandin-endoperoxide synthase 2)
- IBSP (integrin binding sialoprotein)
- PLA2G4A (phospholipase A2 group IVA)
- MN1 (MN1 proto-oncogene, transcriptional regulator)
- ERN1 (endoplasmic reticulum to nucleus signaling 1)
- AXIN1 (axin 1)
- TP63 (tumor protein p63)
- MELTF (melanotransferrin)
- GNA15 (G protein subunit alpha 15)
- PGRMC1 (progesterone receptor membrane component 1)
- GNA11 (G protein subunit alpha 11)
- SMUG1 (single-strand-selective monofunctional uracil-DNA glycosylase 1)
- S100A4 (S100 calcium binding protein A4)
- ATIC (5-aminoimidazole-4-carboxamide ribonucleotide formyltransferase/IMP cyclohydrolase)
- HSPA8 (heat shock protein family A (Hsp70) member 8)
- TES (testin LIM domain protein)
- MARCHF7 (membrane associated ring-CH-type finger 7)
- SPP1 (secreted phosphoprotein 1)
- ARSH (arylsulfatase family member H)
- SDC1 (syndecan 1)
- PTER (phosphotriesterase related)
- HMGA2 (high mobility group AT-hook 2)
- MNT (MAX network transcriptional repressor)
- JAG1 (jagged canonical Notch ligand 1)
- KITLG (KIT ligand)
- PCNA (proliferating cell nuclear antigen)
- TP53 (tumor protein p53)
- PTPRC (protein tyrosine phosphatase receptor type C)
- PTHLH (parathyroid hormone like hormone)
- CLDN1 (claudin 1)
- B3GAT1 (beta-1,3-glucuronyltransferase 1)
- CLDN7 (claudin 7)
- ATXN3 (ataxin 3)
- SOX9 (SRY-box transcription factor 9)
- EZR (ezrin)
- NOTCH1 (notch receptor 1)
- LCK (LCK proto-oncogene, Src family tyrosine kinase)
- CTSK (cathepsin K)
- ERBB4 (erb-b2 receptor tyrosine kinase 4)
- AMELY (amelogenin Y-linked)
- AMELX (amelogenin X-linked)
- DDIT3 (DNA damage inducible transcript 3)
- AFP (alpha fetoprotein)
- EDN3 (endothelin 3)
- CD99 (CD99 molecule (Xg blood group))
- CHGA (chromogranin A)
- AGO2 (argonaute RISC catalytic component 2)
- MYOG (myogenin)
- HBA1 (hemoglobin subunit alpha 1)
- CD68 (CD68 molecule)
- DBH (dopamine beta-hydroxylase)
- F3 (coagulation factor III, tissue factor)
- F2 (coagulation factor II, thrombin)
- GFAP (glial fibrillary acidic protein)
- DNM2 (dynamin 2)
- THBS1 (thrombospondin 1)
- SMAD3 (SMAD family member 3)
- S100B (S100 calcium binding protein B)
- CTNNB1 (catenin beta 1)
- MYCN (MYCN proto-oncogene, bHLH transcription factor)
- CD34 (CD34 molecule)
- NOTCH3 (notch receptor 3)
- PTGS1 (prostaglandin-endoperoxide synthase 1)
- CDH2 (cadherin 2)
- NOTCH4 (notch receptor 4)
- SMAD2 (SMAD family member 2)
- MDM2 (MDM2 proto-oncogene)
- KRT7 (keratin 7)

Gene list: connective tissue benign neoplasm
A musculoskeletal system benign neoplasm that is located_in connective tissue. (Human Disease Ontology, DOID_0060123)
